gonadal disease
Homo sapiens, Harmonizome dataset GWASdb SNP-Disease Associations

An endocrine system disease that is located_in the gonads. (Human Disease Ontology, DOID_2277)

Link: http://jjwanglab.org/gwasdb/gwasdb2/gwasdb2/go_trait/DOID:2277
Set type: disease
Association: gene-disease associations by manual GWAS curation
Measurement: genetic association by data aggregation from genome-wide association and other genetic association studies

Genes (22):
- CYP19A1 (cytochrome P450 family 19 subfamily A member 1)
- MPDU1 (mannose-P-dolichol utilization defect 1)
- SENP3 (SUMO specific peptidase 3)
- REEP3 (receptor accessory protein 3)
- GYS1 (glycogen synthase 1)
- IL1R2 (interleukin 1 receptor type 2)
- SYNE3 (spectrin repeat containing nuclear envelope family member 3)
- GLDN (gliomedin)
- ADGB (androglobin)
- NR6A1 (nuclear receptor subfamily 6 group A member 1)
- MAST4 (microtubule associated serine/threonine kinase family member 4)
- CUBN (cubilin)
- ARMC9 (armadillo repeat containing 9)
- ZFPM1 (zinc finger protein, FOG family member 1)
- SLC2A5 (solute carrier family 2 member 5)
- CYP2R1 (cytochrome P450 family 2 subfamily R member 1)
- UGT1A10 (UDP glucuronosyltransferase family 1 member A10)
- HTR4 (5-hydroxytryptamine receptor 4)
- ARHGAP24 (Rho GTPase activating protein 24)
- CACNA2D1 (calcium voltage-gated channel auxiliary subunit alpha2delta 1)
- UPK1B (uroplakin 1B)
- AMPH (amphiphysin)
